4-Hydroxytamoxifen TTD 00000995
Homo sapiens, Enrichr library DSigDB

Set type: genes related to a drug: targets, kinase assay hits, perturbation signatures and literature links
Resource: http://tanlab.ucdenver.edu/DSigDB/DSigDBv1.0/

Genes (39):
- APAF1 (apoptotic peptidase activating factor 1)
- ATXN2 (ataxin 2)
- BAZ2B (bromodomain adjacent to zinc finger domain 2B)
- CYP19A1 (cytochrome P450 family 19 subfamily A member 1)
- ESR1 (estrogen receptor 1)
- ESR2 (estrogen receptor 2)
- ESRRG (estrogen related receptor gamma)
- GFER (growth factor, augmenter of liver regeneration)
- HNF4A (hepatocyte nuclear factor 4 alpha)
- HNF4G (hepatocyte nuclear factor 4 gamma)
- IDH1 (isocitrate dehydrogenase (NADP(+)) 1)
- KCNQ1 (potassium voltage-gated channel subfamily Q member 1)
- KDM4A (lysine demethylase 4A)
- MAP4K2 (mitogen-activated protein kinase kinase kinase kinase 2)
- MDM2 (MDM2 proto-oncogene)
- MDM4 (MDM4 regulator of p53)
- NPSR1 (neuropeptide S receptor 1)
- NR1H2 (nuclear receptor subfamily 1 group H member 2)
- NR2F1 (nuclear receptor subfamily 2 group F member 1)
- NR4A2 (nuclear receptor subfamily 4 group A member 2)
- NR4A3 (nuclear receptor subfamily 4 group A member 3)
- NR5A1 (nuclear receptor subfamily 5 group A member 1)
- PLD1 (phospholipase D1)
- PPARD (peroxisome proliferator activated receptor delta)
- PRKCD (protein kinase C delta)
- PRKCE (protein kinase C epsilon)
- PRKCQ (protein kinase C theta)
- PRKCZ (protein kinase C zeta)
- RAD52 (RAD52 DNA repair protein)
- RORA (RAR related orphan receptor A)
- RORC (RAR related orphan receptor C)
- RXRA (retinoid X receptor alpha)
- TDP1 (tyrosyl-DNA phosphodiesterase 1)
- THRA (thyroid hormone receptor alpha)
- TNNC1 (troponin C1, slow skeletal and cardiac type)
- TNNI3 (troponin I3, cardiac type)
- TNNT2 (troponin T2, cardiac type)
- UBE2N (ubiquitin conjugating enzyme E2 N)
- VDR (vitamin D receptor)
